GOBP_NEGATIVE_T_CELL_SELECTION
Homo sapiens, MSigDB 2026.2.Hs, GO biological process

negative T cell selection

Exact source: GO:0043383

Members (5):
AIRE CCR7 GLI3 SHH THEMIS
